regulation of actin polymerization or depolymerization
Canis lupus familiaris, Gene Ontology annotations

Any process that modulates the frequency, rate or extent of the assembly or disassembly of actin filaments by the addition or removal of actin monomers from a filament.

Identifier: GO:0008064
Parent terms: is a regulation of actin filament length; is a regulation of actin filament organization
Regulates: regulates actin polymerization or depolymerization
Child terms with annotated genes: regulation of actin filament polymerization (94); regulation of actin filament depolymerization (38)
Aspect: biological process
Evidence codes: IEA electronic annotation; ISS sequence or structural similarity

Genes annotated directly (1):
- ARHGAP35 (Rho GTPase activating protein 35): involved in, ISS; IEA

Further genes annotated to more specific terms (103):
A0A8I3N0P9 A0A8I3NQG6 A0A8I3NXL7 A0A8I3P6S3 A0A8I3PNN9 A0A8I3RRG9 A0A8I3RV69 ABITRAM ACTN2 ADD1 ADD2 ADD3 ALOX15 ARFGEF1 ARHGAP18 ARHGAP28 ARPC5 ARPC5L AVIL BAIAP2 BAIAP2L1 BAIAP2L2 CAPG CAPZA2 CAPZA3
CAPZB CARMIL1 CCL21 CCL26 CDC42EP1 CDC42EP2 CDC42EP3 CDC42EP4 CDC42EP5 CFL2 COTL1 CRACD CSF3 CTTN CYFIP1 CYFIP2 CYRIA CYRIB DBNL ESAM EVL F2RL1 FCHSD1 FCHSD2 FER
FLII GBA2 GSN HAX1 HCLS1 HIP1R KANK1 KANK2 KANK3 KANK4 LATS1 LIMA1 LMOD1 LMOD2 LMOD3 LOC106558389 LOC612266 MTPN MYADM NCK1 NCK2 NCKAP1 PDXP PFN1 PFN2
PFN3 PLEK PLEKHG2 PLEKHH2 PRKCD PRKCE PTK2B PYCARD RASA1 SCIN SH3BP1 SNX9 SPTB SPTBN1 SPTBN2 SSH1 SSH2 SSH3 SVIL TMOD1 TMOD3 TMOD4 TWF1 TWF2 VASP
VIL1 VILL WDR1
